decreased level of histone H2A in cell
Schizosaccharomyces pombe, PomBase single-locus phenotype annotations

A cell phenotype observed in the vegetative growth phase of the life cycle in which the amount of histone H2A measured in the cell is lower than normal.

Identifier: FYPO:0005218
Synonyms: decreased cellular histone H2A level; decreased histone H2A level during vegetative growth; decreased level of histone H2A in cell during vegetative growth; reduced level of histone H2A in cell
Parent terms: is a decreased protein level during vegetative growth

Genes whose perturbation gives this phenotype (1):
- abo1 (ATPase histone chaperone Abo1): abo1delta (deletion, Western blot assay) PMID:26582768
